Organism: Rattus norvegicus
Source: Rat Genome Database disease ontology annotations
Evidence codes: ISO sequence orthology; ISS sequence or structural similarity

Genes annotated directly (4):
- Efnb1 (ephrin B1): ISO from OMIM; ISO from CTD PMID:15124102; ISO from ClinVar PMID:15124102; 1 more
- Ophn1 (oligophrenin 1): ISO from CTD PMID:17941886
- Eda (ectodysplasin-A): ISO from CTD PMID:17941886
- Pja1 (praja ring finger ubiquitin ligase 1): ISO from CTD PMID:17941886

Disease: craniofrontonasal syndrome
A syndrome that has material basis in mutation in the EFNB1 gene on chromosome Xq13 and is characterized in hemizygous males by hypertelorism and with greater severity in females by frontonasal dysplasia, craniofacial asymmetry, craniosynostosis, bifid nasal tip, grooved nails, wiry hair, and abnormalities of the thoracic skeleton.
Identifier: DOID:14737
Synonyms: CFND; CFNS; craniofrontonasal dysostosis; craniofrontonasal dysplasia; EFNB1-related condition
Parent terms: is a X-linked dominant disease; is a syndrome; is a Craniofacial Abnormalities
